Disease: Respiration Disorders
Species: Homo sapiens
Database: Rat Genome Database disease ontology annotations
Description: Diseases of the respiratory system in general or unspecified or for a specific respiratory disease not available.
Identifier: DOID:9004659
Synonyms: Respiration Disorder
Parent terms: is a respiratory system disease
Child terms with annotated genes: autosomal recessive limb-girdle muscular dystrophy type 2D (3); congenital myopathy 10A (1); meconium aspiration syndrome (6); respiratory failure (406); acute chest syndrome (7); Dyspnea (34); bradypnea (1); Apnea (225); Altitude Sickness (10); Hyperventilation (9); Cough (34); Hoarseness (3); Tachypnea (26)
Further genes annotated only to more specific terms: 627
Evidence codes: EXP inferred from experiment; ISO sequence orthology

Genes annotated directly (8):
- BDNF (brain derived neurotrophic factor): ISO PMID:8757249
- CCL5 (C-C motif chemokine ligand 5): ISO PMID:19906920
- GNAS (GNAS complex locus): EXP from CTD PMID:9506701
- PDYN (prodynorphin): EXP from CTD PMID:6131355
- SCGB1A1 (secretoglobin family 1A member 1): EXP from CTD PMID:18288317
- TARDBP (TAR DNA binding protein): ISO PMID:27793099
- TPH2 (tryptophan hydroxylase 2): ISO PMID:35715469
- TRPM4 (transient receptor potential cation channel subfamily M member 4): EXP from CTD PMID:30789900
